Syndecan-4-mediated signaling events
Mus musculus, NCI-Nature Pathway Interaction Database, Enrichment Map gene sets

Note: members projected from human orthologs

Genes (32):
- Tfpi (tissue factor pathway inhibitor)
- Gipc1 (GIPC PDZ domain containing family, member 1)
- Cxcr4 (C-X-C motif chemokine receptor 4)
- Dnm2 (dynamin 2)
- Tnfrsf13b (tumor necrosis factor receptor superfamily, member 13b)
- Fzd7 (frizzled class receptor 7)
- Fgf6 (fibroblast growth factor 6)
- Rhoa (ras homolog family member A)
- Itga5 (integrin alpha 5 (fibronectin receptor alpha))
- Nudt16l1 (nudix hydrolase 16 like 1)
- Adam12 (ADAM metallopeptidase domain 12)
- Sdc4 (syndecan 4)
- Lama1 (laminin, alpha 1)
- Thbs1 (thrombospondin 1)
- Mmp9 (matrix metallopeptidase 9)
- Fn1 (fibronectin 1)
- Cxcl12 (C-X-C motif chemokine ligand 12)
- Mdk (midkine)
- Tnc (tenascin C)
- Ccl5 (C-C motif chemokine ligand 5)
- Sdcbp (syndecan binding protein)
- Actn1 (actinin, alpha 1)
- Ptk2 (PTK2 protein tyrosine kinase 2)
- Lama3 (laminin, alpha 3)
- Rac1 (Rac family small GTPase 1)
- F2 (coagulation factor II)
- Prkcd (protein kinase C, delta)
- Itgb1 (integrin beta 1 (fibronectin receptor beta))
- Plg (plasminogen)
- Fgfr1 (fibroblast growth factor receptor 1)
- Fgf2 (fibroblast growth factor 2)
- Prkca (protein kinase C, alpha)
